# Zfp217 (zinc finger protein 217)

Organism: Mus musculus
Source: RegNetwork

Targets (28):
- Cbx5 (chromobox 5)
- Csnk2a1 (casein kinase 2, alpha 1 polypeptide)
- Gatad2a (GATA zinc finger domain containing 2A)
- Hdac1 (histone deacetylase 1)
- Hdac10 (histone deacetylase 10)
- Hdac11 (histone deacetylase 11)
- Hdac2 (histone deacetylase 2)
- Hdac4 (histone deacetylase 4)
- Hdac6 (histone deacetylase 6)
- Hdac7 (histone deacetylase 7)
- Hdac8 (histone deacetylase 8)
- Hr (Hr, lysine demethylase and nuclear receptor corepressor)
- Ing2 (inhibitor of growth family, member 2)
- Mbd2 (methyl-CpG binding domain protein 2)
- Mbd3 (methyl-CpG binding domain protein 3)
- Morf4l1 (mortality factor 4 like 1)
- Mta2 (metastasis-associated gene family, member 2)
- Mta3 (metastasis associated 3)
- Phf12 (PHD finger protein 12)
- Phf21a (PHD finger protein 21A)
- Pou5f1 (POU domain, class 5, transcription factor 1)
- Rbbp4 (retinoblastoma binding protein 4, chromatin remodeling factor)
- Rbbp7 (retinoblastoma binding protein 7, chromatin remodeling factor)
- Sall1 (spalt like transcription factor 1)
- Sap18 (Sin3A-associated polypeptide 18)
- Sap30 (Sin3A associated protein 30)
- Satb2 (special AT-rich sequence binding protein 2)
- Suds3 (suppressor of defective silencing 3 homolog (S. cerevisiae))
